lower urinary tract epithelium
Mus musculus, Alliance of Genome Resources curated wild-type expression

Identifier: EMAPA:38176
Parent terms: part of lower urinary tract
Aspect: anatomical structure

Genes expressed here (36):
- 4930555K19Rik (RIKEN cDNA 4930555K19 gene): (TS23, RNA in situ) PMID:22988430
- Ablim1 (actin-binding LIM protein 1): (TS23, RNA in situ) PMID:22988430
- Ahr (aryl-hydrocarbon receptor): (TS23, RNA in situ) PMID:22988430
- Atf5 (activating transcription factor 5): (TS23, RNA in situ) PMID:22988430
- Baz2a (bromodomain adjacent to zinc finger domain, 2A): (TS23, RNA in situ) PMID:22988430
- Bop1 (block of proliferation 1): (TS23, RNA in situ) PMID:22988430
- Cnot7 (CCR4-NOT transcription complex, subunit 7): (TS23, RNA in situ) PMID:22988430
- Dcun1d3 (defective in cullin neddylation 1 domain containing 3): (TS23, RNA in situ) PMID:22988430
- Dpf3 (double PHD fingers 3): (TS23, RNA in situ) PMID:22988430
- Gata3 (GATA binding protein 3): (TS23, RNA in situ) PMID:22988430
- Gtf3a (general transcription factor III A): (TS23, RNA in situ) PMID:22988430
- Hand1 (heart and neural crest derivatives expressed 1): (TS23, RNA in situ) PMID:22988430
- Hoxc8 (homeobox C8): (TS23, RNA in situ) PMID:22988430
- Hoxd3 (homeobox D3): (TS23, RNA in situ) PMID:22988430
- Irf5 (interferon regulatory factor 5): (TS23, RNA in situ) PMID:22988430
- Lcor (ligand dependent nuclear receptor corepressor): (TS23, RNA in situ) PMID:22988430
- Lmo1 (LIM domain only 1): (TS23, RNA in situ) PMID:22988430
- Mafg (Maf bZIP transcription factor G): (TS23, RNA in situ) PMID:22988430
- Myt1l (myelin transcription factor 1-like): (TS23, RNA in situ) PMID:22988430
- Nfe2l1 (nuclear factor, erythroid derived 2,-like 1): (TS23, RNA in situ) PMID:22988430
- Pax3 (paired box 3): (TS23, RNA in situ) PMID:22988430
- Phip (pleckstrin homology domain interacting protein): (TS23, RNA in situ) PMID:22988430
- Pou2f2 (POU domain, class 2, transcription factor 2): (TS23, RNA in situ) PMID:22988430
- Rnf113a1 (ring finger protein 113A1): (TS23, RNA in situ) PMID:22988430
- Rnf130 (ring finger protein 130): (TS23, RNA in situ) PMID:22988430
- Rnf187 (ring finger protein 187): (TS23, RNA in situ) PMID:22988430
- Satb1 (special AT-rich sequence binding protein 1): (TS23, RNA in situ) PMID:22988430
- Sox2 (SRY (sex determining region Y)-box 2): (TS23, RNA in situ) PMID:22988430
- Sqstm1 (sequestosome 1): (TS23, RNA in situ) PMID:22988430
- Thbs3 (thrombospondin 3): (TS23, RNA in situ) PMID:22988430
- Trim16 (tripartite motif-containing 16): (TS23, RNA in situ) PMID:22988430
- Trim2 (tripartite motif-containing 2): (TS23, RNA in situ) PMID:22988430
- Trim9 (tripartite motif-containing 9): (TS23, RNA in situ) PMID:22988430
- Zbtb16 (zinc finger and BTB domain containing 16): (TS23, RNA in situ) PMID:22988430
- Zfp426 (zinc finger protein 426): (TS23, RNA in situ) PMID:22988430
- Zfp639 (zinc finger protein 639): (TS23, RNA in situ) PMID:22988430
